# cerebellar Purkinje cell differentiation

Organism: Mus musculus
Source: Gene Ontology annotations
Aspect: biological process
Evidence codes: IBA biological aspect of ancestor; IEA electronic annotation; IGI genetic interaction; IMP mutant phenotype

The process in which neuroblasts acquire specialized structural and/or functional features that characterize the mature cerebellar Purkinje cell. Differentiation includes the processes involved in commitment of a neuroblast to a Purkinje cell fate. A Purkinje cell is an inhibitory GABAergic neuron found in the cerebellar cortex that projects to the deep cerebellar nuclei and brain stem.

Genes annotated directly (18):
- Agtpbp1 (ATP/GTP binding protein 1): acts upstream of or within, IMP (occurs in cerebellum; results in acquisition of features of Purkinje cell) PMID:10630211; IGI with Ttll1 PMID:30420556; IMP PMID:30420556 | involved in, IMP PMID:11884758; IMP PMID:16465590; IMP PMID:21074048
- Atp2b2 (ATPase, Ca++ transporting, plasma membrane 2): acts upstream of or within, IMP (occurs in cerebellum; results in acquisition of features of Purkinje cell) PMID:9668038
- Atp7a (ATPase, copper transporting, alpha polypeptide): acts upstream of or within, IMP (occurs in cerebellum; results in acquisition of features of Purkinje cell) PMID:2473662
- Atxn2 (ataxin 2): acts upstream of or within, IMP (results in acquisition of features of Purkinje cell) PMID:10973246
- Cacna1a (calcium channel, voltage-dependent, P/Q type, alpha 1A subunit): acts upstream of or within, IMP (occurs in cerebellum; results in acquisition of features of Purkinje cell) PMID:10630211; IMP (occurs in cerebellum Purkinje cell layer; results in acquisition of features of Purkinje cell) PMID:1306163; IMP (occurs in cerebellum Purkinje cell layer; results in acquisition of features of Purkinje cell) PMID:7834360
- Cend1 (cell cycle exit and neuronal differentiation 1): acts upstream of or within, IMP PMID:20153830 | involved in, IBA
- Faim2 (Fas apoptotic inhibitory molecule 2): involved in, IMP PMID:21957071
- Foxp2 (forkhead box P2): involved in, IMP (part of vocalization behavior) PMID:22133810
- Herc1 (HECT and RLD domain containing E3 ubiquitin protein ligase family member 1): acts upstream of or within, IMP (occurs in cerebellum; results in acquisition of features of Purkinje cell) PMID:20041218; IMP PMID:28237314
- Ldb1 (LIM domain binding 1): acts upstream of or within, IMP (occurs in cerebellum) PMID:17664423
- Lhx1 (LIM homeobox protein 1): acts upstream of or within, IGI with Lhx5 (occurs in cerebellum) PMID:17664423 | involved in, IEA
- Lhx5 (LIM homeobox protein 5): acts upstream of or within, IGI with Lhx1 (occurs in cerebellum) PMID:17664423 | involved in, IEA
- Psap (prosaposin): acts upstream of or within, IMP PMID:15345707
- Rora (RAR-related orphan receptor alpha): acts upstream of or within, IMP (occurs in cerebellum; results in acquisition of features of Purkinje cell) PMID:8996814
- Skor2 (SKI family transcriptional corepressor 2): acts upstream of or within, IMP (occurs in cerebellum; results in acquisition of features of Purkinje cell) PMID:21937600; IMP PMID:24491816
- Slc25a46 (solute carrier family 25, member 46): acts upstream of or within, IMP PMID:28934388
- Ttc21b (tetratricopeptide repeat domain 21B): acts upstream of or within, IMP PMID:29615573
- Ttll1 (tubulin tyrosine ligase-like 1): acts upstream of or within, IGI with Agbl4 PMID:30420556

Identifier: GO:0021702
Parent terms: is a cell differentiation in hindbrain; is a central nervous system neuron differentiation; is a GABAergic neuron differentiation; part of cerebellar Purkinje cell layer formation
